Erg
Mus musculus, miEAA, miRTarBase mature

microRNAs (5):
mmu-miR-425-5p mmu-miR-3971 mmu-miR-9-5p mmu-miR-181a-5p mmu-miR-712-5p
